# Diminished sweating

Organism: Homo sapiens
Source: Enrichr library DisGeNET
Set type: genes associated with a disease
Resource: https://www.disgenet.org

Genes (44):
- ABCA12 (ATP binding cassette subfamily A member 12)
- ALOX12B (arachidonate 12-lipoxygenase, 12R type)
- ALOXE3 (arachidonate epidermal lipoxygenase 3)
- ARX (aristaless related homeobox)
- CASK (calcium/calmodulin dependent serine protein kinase)
- CERS3 (ceramide synthase 3)
- CLCF1 (cardiotrophin like cytokine factor 1)
- COG6 (component of oligomeric golgi complex 6)
- COL11A1 (collagen type XI alpha 1 chain)
- CRLF1 (cytokine receptor like factor 1)
- CTNS (cystinosin, lysosomal cystine transporter)
- EDA (ectodysplasin A)
- EDA2R (ectodysplasin A2 receptor)
- EDAR (ectodysplasin A receptor)
- EDARADD (EDAR associated via death domain)
- ELOVL4 (ELOVL fatty acid elongase 4)
- ELP1 (elongator acetyltransferase complex subunit 1)
- FAM111B (FAM111 trypsin like peptidase B)
- GJB2 (gap junction protein beta 2)
- GJB6 (gap junction protein beta 6)
- GLA (galactosidase alpha)
- HEXB (hexosaminidase subunit beta)
- KDF1 (keratinocyte differentiation factor 1)
- KRT14 (keratin 14)
- LIFR (LIF receptor subunit alpha)
- LMNA (lamin A/C)
- MBTPS2 (membrane bound transcription factor peptidase, site 2)
- NFKBIA (NFKB inhibitor alpha)
- NIPAL4 (NIPA like domain containing 4)
- PNPLA1 (patatin like domain 1, omega-hydroxyceramide transacylase)
- POLA1 (DNA polymerase alpha 1, catalytic subunit)
- PRDM12 (PR/SET domain 12)
- ROGDI (rogdi atypical leucine zipper)
- SCN9A (sodium voltage-gated channel alpha subunit 9)
- SHANK3 (SH3 and multiple ankyrin repeat domains 3)
- SLC13A5 (solute carrier family 13 member 5)
- SMARCAD1 (SNF2 related chromatin remodeling ATPase with DExD box 1)
- STIM1 (stromal interaction molecule 1)
- STS (steroid sulfatase)
- TGM1 (transglutaminase 1)
- TP63 (tumor protein p63)
- TRAF6 (TNF receptor associated factor 6)
- WNT10A (Wnt family member 10A)
- ZMPSTE24 (zinc metallopeptidase STE24)
